Organism: Homo sapiens
Source: ChEA3 tissue library, skin
Content: genes co-expressed with the factor in samples of this tissue

Co-expressed genes (300):
RPS3AP3, AC010095.6, RP11-713C19.1, DEFB109B, ALX3, TRAF2, REN, TAS1R3, PRSS2, OXCT2, MEIS3P1, RPSAP9, RP11-16L9.1, NFU1P1, ARMCX7P, ROCK1, RPL7P17, RP11-46A10.6, RPL12P47, MEIS3P2, CTA-440B3.1, HMGB1P18, PNRC2P1, RP11-6K23.1, AC138645.1,
PDRG1, MAMSTR, BID, SETP21, RP11-256K7.1, AC007881.4, RP11-760D2.13, RP11-560B16.5, CTD-2282P23.1, MEF2B, TMED10P1, ALG1L9P, RPS20P35, GARIN2, CTD-3214H19.12, CYP21A1P, GJC1, NUP85, RP11-65N13.6, APOC4, RPAP3, RPL35AP31, RPL34P26, TM9SF1, RP1-52D1.1,
SULT1A3, CHIAP2, TM4SF4, HS3ST3A1, AC005262.4, HMGN1P38, RP5-1053E7.2, RP11-142L4.2, CELA3B, CYCSP23, MAP7D2, FAAP24, SCAND3P1, RP13-539F13.2, SUDS3P1, GPR62, AC010525.5, MZT1P1, INAFM1, B3GNT8, RP1-85D24.3, USP13, AC073610.5, UTP14A, BANP,
TMEM177, SUMO2P18, ZNF29P, USP27X, SPACA6, AC069542.1, IPO5P1, KNOP1P4, AC000095.12, THUMPD3, UPF3B, ZMAT3, RP11-467J12.2, SPATA31A7, VHL, RP1-261D10.1, TECRP1, RP11-667K14.8, AC144568.4, PHLDB2, PCDHGA1, ANKS3, KLK2, RAD18, DDX3P2,
AC009302.2, RP11-973N13.5, RP3-406A7.3, CEP104, RP11-927P21.11, RPL17P44, SDR16C6P, TRBV7-3, DNAJA1P2, TEDC2, RPS20P24, RP11-51F16.8, RP5-1073F15.1, CKLF, RP5-878I13.1, RP11-1166P10.1, RPF2, ZNF347, MROH7-TTC4, CTC-454I21.3, OR4A49P, MTMR2, RP11-466F5.9, ARV1, CTB-63M22.1,
RP11-589M4.2, AC092933.4, RP11-60E8.4, AL596220.1, NT5C1B, RPL17P33, CH17-219N22.1, FNBP1P1, RPL26P19, RP11-346I3.2, HMGB1P5, GS1-388B5.1, AC006483.5, ATOH7, RP11-844P9.2, RP11-710M11.1, RNF166, MAP10, CTD-2194F4.2, GFI1B, RAD1, RPUSD4, CTD-2550O8.5, SNX29P1, FGF1,
PPP1R12A, FTLP6, ISCA2, RP11-95J11.1, RPSAP29, TSSK2, ZNF487, FGF22, ERVK3-1, HMGXB4, AL691477.1, AC005086.2, TMEM39B, AL645728.1, LRRC37A9P, EPHA10, RPL21P12, CDH12P1, CDH12P3, RP11-974F13, AC093826.1, AC009977.1, AC090154.1, BLACE, AC004953.1,
RP11-872D17.8, RP5-1198O20.5, MB21D2, VPS26BP1, AC131263.1, PRELID3A, FUNDC2P4, RP11-266I3.1, FGD5P1, WASHC2EP, NSUN4, WDR97, RPS4XP1, PADI4, MTND1P10, ATP5F1AP3, PROX2, AC004824.1, AC004824.2, PGAP4, RP11-443F16.1, HMGN1P8, DHRSX, NDUFAF6, KLHL18,
ZNF320, KHDRBS3, RP11-209M4.1, PCDHB19P, TADA2A, RSL24D1P8, TBC1D28, PUS1, FAM194C, RP11-321C24.4, PLPP4, AL353662.1, IFNAR1, AC012501.3, RPL21P122, RPL3P4, SRXN1, RP11-520P18.1, CKAP4, DDX27, GALM, RP11-124D2.7, HMGB1P39, FHOD1, RPSAP6,
RP11-832N8.1, RP11-144L1.8, HNRNPA1P3, SLC36A3, IGHVII-20-3, STMND1, IL23R, MRPL50P4, SDR39U1, TBC1D3G, RP11-544A12.5, C12orf75, RP5-1174J21.1, NME1, RNF24, CD22, NAT14, VAX1, ZNF576, RAX2, GNB1L, TACC3, MYL6, RPL34P1, RPL5P27,
CDH17, EXD1, LINC00674, CTD-2550O8.7, RTF1, CPB1, AC107081.1, GPR12, AL365202.1, RP3-499B10.3, RP11-563H6.1, PGAM1P10, SCIMP, DYNC2I1, RP11-147I3.1, FAM13B, CTC-539A10.7, NECTIN4-AS1, UBE2L4, AL353898.1, IL12RB1, SLC17A8, PDE12, RP11-333E13.4, RRP8,
BMS1P3, CYP2B6, SS18L2, AC141586.5, MYPN, TRUB2, FUT2BP, TIMMDC1, RP11-26J3.4, OR1AB1P, ACBD5, NCR1, AL356289.1, EME1, SCTR, AC111200.2, CTC-281F24.3, TUBD1, TMEM266, HSP90AA5P, RASL10B, FLJ42102, C9orf153, PDSS1, TBC1D3H

Transcription factor: LHX9 (LIM homeobox 9)
